GO term: cyclin D2-CDK4 complex
Species: Sus scrofa
Database: Gene Ontology annotations
Description: A protein complex consisting of cyclin D2 and cyclin-dependent kinase 4 (CDK4). Cyclins are characterized by periodicity in protein abundance throughout the cell cycle. Cyclin-dependent kinases represent a family of serine/threonine protein kinases that become active upon binding to a cyclin regulatory partner.
Identifier: GO:0097129
Parent terms: is a cyclin-dependent protein kinase holoenzyme complex
Aspect: cellular component
Evidence codes: IEA electronic annotation

Genes annotated directly (3):
- CDK4 (cyclin dependent kinase 4): part of, IEA
- CCND2 (cyclin D2): part of, IEA
- CDKN2D (cyclin dependent kinase inhibitor 2D): part of, IEA
